Bone Diseases, Developmental
Homo sapiens, Comparative Toxicogenomics Database

Identifier: MESH:D001848

Marker or mechanism genes (31):
- NIPBL (NIPBL cohesin loading factor): PMID 19763162
- TGFB2 (transforming growth factor beta 2): PMID 9217007
- NANS (N-acetylneuraminate synthase): PMID 27213289
- HOXD11 (homeobox D11): PMID 7925020
- ANK1 (ankyrin 1): PMID 18728347
- DLX5 (distal-less homeobox 5): PMID 10433909
- SLC34A1 (solute carrier family 34 member 1): PMID 9560283
- PCSK5 (proprotein convertase subtilisin/kexin type 5): PMID 18519639
- GLB1 (galactosidase beta 1): PMID 7586649
- CHRNG (cholinergic receptor nicotinic gamma subunit): PMID 16826531
- RPS6KA3 (ribosomal protein S6 kinase A3): PMID 8955270
- IFT80 (intraflagellar transport 80): PMID 17468754
- SH3PXD2B (SH3 and PX domains 2B): PMID 19669234
- TMCO1 (transmembrane and coiled-coil domains 1): PMID 20018682
- KIF3A (kinesin family member 3A): PMID 17698054
- MIR17HG (miR-17-92a-1 cluster host gene): PMID 21892160
- NPPC (natriuretic peptide C): PMID 17676597
- SLC26A2 (solute carrier family 26 member 2): PMID 18925670
- TP53 (tumor protein p53): PMID 9493073
- NANSA: PMID 27213289
- ABL1 (ABL proto-oncogene 1, non-receptor tyrosine kinase): PMID 28288113
- UCMAA: PMID 21839171
- IGF2 (insulin like growth factor 2): PMID 9349812
- CHUK (component of inhibitor of nuclear factor kappa B kinase complex): PMID 10346820
- MIR153C: PMID 22253472
- TRPS1 (transcriptional repressor GATA binding 1): PMID 19759027
- AFF4 (ALF transcription elongation factor 4): PMID 25730767
- BMPR1B (bone morphogenetic protein receptor type 1B): PMID 15805157
- CBFB (core-binding factor subunit beta): PMID 17022082
- ITGB1BP1 (integrin subunit beta 1 binding protein 1): PMID 17567669
- ZIC3 (Zic family zinc finger 3): PMID 17127413
